male pigmentation
Drosophila melanogaster, Gene Ontology annotations

Establishment of a pattern of pigment in males.

Identifier: GO:0048094
Parent terms: is a sex-specific pigmentation; part of male sex differentiation
Aspect: biological process
Evidence codes: IDA direct assay

Genes annotated directly (1):
- Abd-B (Abdominal B): involved in, IDA PMID:16814723
